Disease: ischiocoxopodopatellar syndrome
Species: Mus musculus
Database: Alliance of Genome Resources disease annotations
Description: A dysostosis characterized by hypoplasia or aplasia of the patellas and various anomalies of the pelvis and feet that has material basis in heterozygous mutation in the TBX4 gene on chromosome 17q23.2.
Identifier: DOID:0111382
Synonyms: congenital coxa vara, patella aplasia and tarsal synostosis; coxopodipatellar syndrome; coxo-podo-patellar syndrome; coxopodopatellar syndrome; ICPPS; ischiocoxopodopatellar syndrome with or without pulmonary arterial hypertension
Parent terms: is a autosomal dominant disease; is a synostosis; is a Coxa Vara
Evidence codes: IEA electronic annotation

Associated genes (1):
- Tbx4 (T-box 4): implicated via orthology, IEA based on TBX4 (Hsa)
